Organism: Homo sapiens
Source: Enrichr library Orphanet Augmented 2021
Set type: genes associated with a disease
Resource: http://www.orphadata.org/

Genes (101):
- ACTN4 (actinin alpha 4)
- AKT1S1 (AKT1 substrate 1)
- ANAPC2 (anaphase promoting complex subunit 2)
- ANKRD52 (ankyrin repeat domain 52)
- AP2A1 (adaptor related protein complex 2 subunit alpha 1)
- ARFGAP1 (ARF GTPase activating protein 1)
- ARHGDIA (Rho GDP dissociation inhibitor alpha)
- ATAD3A (ATPase family AAA domain containing 3A)
- ATXN2L (ataxin 2 like)
- BAG6 (BAG cochaperone 6)
- BAHD1 (bromo adjacent homology domain containing 1)
- BCL9L (BCL9 like)
- CAPN15 (calpain 15)
- CARM1 (coactivator associated arginine methyltransferase 1)
- CCDC71 (coiled-coil domain containing 71)
- CENPB (centromere protein B)
- CEP131 (centrosomal protein 131)
- CIC (capicua transcriptional repressor)
- CLASRP (CLK4 associating serine/arginine rich protein)
- CLPTM1 (CLPTM1 regulator of GABA type A receptor forward trafficking)
- CLUH (CLUH binding protein of NUMT mRNA)
- CNOT3 (CCR4-NOT transcription complex subunit 3)
- CPSF1 (cleavage and polyadenylation specific factor 1)
- DCAF15 (DDB1 and CUL4 associated factor 15)
- DVL1 (dishevelled segment polarity protein 1)
- EEF2 (eukaryotic translation elongation factor 2)
- ERF (ETS2 repressor factor)
- FASN (fatty acid synthase)
- FBXL19 (F-box and leucine rich repeat protein 19)
- FOXP4 (forkhead box P4)
- FZR1 (fizzy and cell division cycle 20 related 1)
- GNB2 (G protein subunit beta 2)
- GRINA (glutamate ionotropic receptor NMDA type subunit associated protein 1)
- GSK3A (glycogen synthase kinase 3 alpha)
- HNRNPUL1 (heterogeneous nuclear ribonucleoprotein U like 1)
- HSF1 (heat shock transcription factor 1)
- INO80E (INO80 complex subunit E)
- INPPL1 (inositol polyphosphate phosphatase like 1)
- INTS1 (integrator complex subunit 1)
- IRF2BP1 (interferon regulatory factor 2 binding protein 1)
- KHSRP (KH-type splicing regulatory protein)
- KLF16 (KLF transcription factor 16)
- LLGL1 (LLGL scribble cell polarity complex component 1)
- MLLT1 (MLLT1 super elongation complex subunit)
- MOGS (mannosyl-oligosaccharide glucosidase)
- MTA1 (metastasis associated 1)
- NACC1 (nucleus accumbens associated 1)
- NCLN (nicalin)
- NDOR1 (NADPH dependent diflavin oxidoreductase 1)
- NELFB (negative elongation factor complex member B)
- NEURL4 (neuralized E3 ubiquitin protein ligase 4)
- PCNX3 (pecanex 3)
- PHRF1 (PHD and ring finger domains 1)
- PLCB3 (phospholipase C beta 3)
- POLRMT (RNA polymerase mitochondrial)
- PPP1R12C (protein phosphatase 1 regulatory subunit 12C)
- PRKCSH (PRKCSH beta subunit of glucosidase II)
- PRPF19 (pre-mRNA processing factor 19)
- PRR12 (proline rich 12)
- PRRC2A (proline rich coiled-coil 2A)
- PTPN23 (protein tyrosine phosphatase non-receptor type 23)
- RAB35 (RAB35, member RAS oncogene family)
- RANBP3 (RAN binding protein 3)
- RAVER1 (ribonucleoprotein, PTB binding 1)
- REXO1 (RNA exonuclease 1 homolog)
- RING1 (ring finger protein 1)
- RPS6KA4 (ribosomal protein S6 kinase A4)
- SBNO2 (strawberry notch homolog 2)
- SCAF1 (SR-related CTD associated factor 1)
- SCRIB (scribble planar cell polarity protein)
- SENP3 (SUMO specific peptidase 3)
- SETD1A (SET domain containing 1A, histone lysine methyltransferase)
- SF3A2 (splicing factor 3a subunit 2)
- SH3GL1 (SH3 domain containing GRB2 like 1, endophilin A2)
- SIRT6 (sirtuin 6)
- SLC2A4RG (SLC2A4 regulator)
- SLC4A2 (solute carrier family 4 member 2)
- SNAPC4 (small nuclear RNA activating complex polypeptide 4)
- SNRNP70 (small nuclear ribonucleoprotein U1 subunit 70)
- SPINDOC (spindlin interactor and repressor of chromatin binding)
- SYMPK (symplekin scaffold protein)
- TAOK2 (TAO kinase 2)
- TELO2 (telomere maintenance 2)
- TMEM184B (transmembrane protein 184B)
- TMEM259 (transmembrane protein 259)
- TRAF7 (TNF receptor associated factor 7)
- TRIM28 (tripartite motif containing 28)
- U2AF2 (U2 small nuclear RNA auxiliary factor 2)
- UBALD1 (UBA like domain containing 1)
- UPF1 (UPF1 RNA helicase and ATPase)
- WIZ (WIZ zinc finger)
- ZBTB45 (zinc finger and BTB domain containing 45)
- ZDHHC8 (zDHHC palmitoyltransferase 8)
- ZNF282 (zinc finger protein 282)
- ZNF598 (zinc finger protein 598, E3 ubiquitin ligase)
- ZNF628 (zinc finger protein 628)
- ZNF653 (zinc finger protein 653)
- ZNF768 (zinc finger protein 768)
- ZNF777 (zinc finger protein 777)
- ZNF787 (zinc finger protein 787)
- ZNF865 (zinc finger protein 865)

Gene set: Familial lambdoid synostosis ORPHA:3267
